microRNA set: mir-4657
Organism: Homo sapiens
Source: miEAA, miRBase Family precursor

microRNAs (1):
hsa-mir-4657
